Orf virus ORF112 putative chemokine-binding protein
Homo sapiens, Enrichr library Virus-Host PPI P-HIPSTer 2020

Set type: human proteins that interact, or are predicted to interact, with a virus or viral protein
Resource: http://phipster.org/

Genes (18):
- YWHAH (tyrosine 3-monooxygenase/tryptophan 5-monooxygenase activation protein eta)
- ATM (ATM serine/threonine kinase)
- B2M (beta-2-microglobulin)
- YWHAQ (tyrosine 3-monooxygenase/tryptophan 5-monooxygenase activation protein theta)
- CTNNB1 (catenin beta 1)
- SRC (SRC proto-oncogene, non-receptor tyrosine kinase)
- GRB2 (growth factor receptor bound protein 2)
- YWHAE (tyrosine 3-monooxygenase/tryptophan 5-monooxygenase activation protein epsilon)
- ESR1 (estrogen receptor 1)
- STAT3 (signal transducer and activator of transcription 3)
- ARHGEF4 (Rho guanine nucleotide exchange factor 4)
- YWHAB (tyrosine 3-monooxygenase/tryptophan 5-monooxygenase activation protein beta)
- FN1 (fibronectin 1)
- YWHAZ (tyrosine 3-monooxygenase/tryptophan 5-monooxygenase activation protein zeta)
- ARRB2 (arrestin beta 2)
- APP (amyloid beta precursor protein)
- YWHAG (tyrosine 3-monooxygenase/tryptophan 5-monooxygenase activation protein gamma)
- STAT1 (signal transducer and activator of transcription 1)
